Set: bioinformatics
Species: Homo sapiens
Database: Harmonizome dataset GeneRIF Biological Term Annotations
Set type: biological term
Association: gene-biological term associations from literature-supported statements describing functions of genes
Measurement: association by literature curation

Genes (44):
- AIFM1 (apoptosis inducing factor mitochondria associated 1)
- BOLA2 (bolA family member 2)
- MAML1 (mastermind like transcriptional coactivator 1)
- CMTM2 (CKLF like MARVEL transmembrane domain containing 2)
- HDGFL1 (HDGF like 1)
- CASR (calcium sensing receptor)
- SUMO2 (small ubiquitin like modifier 2)
- CMTM3 (CKLF like MARVEL transmembrane domain containing 3)
- USB1 (U6 snRNA biogenesis phosphodiesterase 1)
- MYH7 (myosin heavy chain 7)
- TERT (telomerase reverse transcriptase)
- EGR1 (early growth response 1)
- CMTM4 (CKLF like MARVEL transmembrane domain containing 4)
- CD52 (CD52 molecule)
- BGLAP (bone gamma-carboxyglutamate protein)
- GH1 (growth hormone 1)
- MIR34A (microRNA 34a)
- PITX2 (paired like homeodomain 2)
- LRP8 (LDL receptor related protein 8)
- BABAM1 (BRISC and BRCA1 A complex member 1)
- MORF4L1 (mortality factor 4 like 1)
- CDC42 (cell division cycle 42)
- SUMO1 (small ubiquitin like modifier 1)
- BUB1 (BUB1 mitotic checkpoint serine/threonine kinase)
- HELT (helt bHLH transcription factor)
- CMTM7 (CKLF like MARVEL transmembrane domain containing 7)
- AIFM2 (AIF family member 2, ferroptosis suppressor)
- UBAP2 (ubiquitin associated protein 2)
- GTF2I (general transcription factor IIi)
- RHD (Rh blood group D antigen)
- CMTM6 (CKLF like MARVEL transmembrane domain containing 6)
- CMTM5 (CKLF like MARVEL transmembrane domain containing 5)
- SCRN1 (secernin 1)
- ENDOG (endonuclease G)
- BOLA3 (bolA family member 3)
- BOLA1 (bolA family member 1)
- MIA2 (MIA SH3 domain ER export factor 2)
- KLF4 (KLF transcription factor 4)
- CXCR4 (C-X-C motif chemokine receptor 4)
- CMTM1 (CKLF like MARVEL transmembrane domain containing 1)
- ASB15 (ankyrin repeat and SOCS box containing 15)
- CMTM8 (CKLF like MARVEL transmembrane domain containing 8)
- MCM9 (minichromosome maintenance 9 homologous recombination repair factor)
- BSND (barttin CLCNK type accessory subunit beta)
